GO term: alpha-N-acetylneuraminate alpha-2,8-sialyltransferase activity
Species: Xenopus tropicalis
Database: Gene Ontology annotations
Description: Catalysis of the reaction: CMP-N-acetylneuraminate + alpha-N-acetylneuraminyl-(2->3)-beta-D-galactosyl-R = CMP + alpha-N-acetylneuraminyl-(2->8)-alpha-N-acetylneuraminyl-(2->3)-beta-D-galactosyl-R.
Identifier: GO:0003828
Synonyms: alpha-N-acetylneuraminide alpha-2,8-sialyltransferase activity
Parent terms: is a sialyltransferase activity
Aspect: molecular function
Evidence codes: IBA biological aspect of ancestor; IEA electronic annotation; ISS sequence or structural similarity

Genes annotated directly (1):
- st8sia1 (ST8 alpha-N-acetyl-neuraminide alpha-2,8-sialyltransferase 1): enables, IEA; ISS; IBA

Genes annotated directly: enables, IBA (5):
st8sia5 st8sia4 st8sia2 st8sia6 st8sia3
